GO term: proteasome storage granule
Species: Caenorhabditis elegans
Database: Gene Ontology annotations
Description: An aggregation of proteasome core protease (CP) and regulatory particle (RP) complexes that localizes in the cytoplasm as dot-like structures when cells are in a quiescent state.
Identifier: GO:0034515
Parent terms: is a intracellular membraneless organelle; part of cytoplasm
Aspect: cellular component
Evidence codes: IBA biological aspect of ancestor; IEA electronic annotation

Genes annotated directly (2):
- rpn-1 (26S proteasome non-ATPase regulatory subunit 2): is active in, IBA | located in, IEA
- rpn-2 (26S proteasome non-ATPase regulatory subunit 1): is active in, IBA
